# Dental_plaque

Organism: Homo sapiens
Source: Enrichr library Jensen TISSUES
Set type: genes or proteins expressed in a tissue or cell type
Resource: http://tissues.jensenlab.org/

Genes (18):
SMARCA4 PTPN13 LPO AMY1C MUC5B MMP8 GPI SNCA SMARCA2 CD79A TARM1 ADSL AMY1A SERPINF2 KLK11 AMY1B S100A8 CNOT8
